Extragonadal germ cell tumor
Homo sapiens, Enrichr library Rare Diseases GeneRIF ARCHS4 Predictions

Set type: genes associated with a disease
Resource: https://www.ncbi.nlm.nih.gov/gene/about-generif

Genes (200):
MSH2, NASP, NAP1L1, PSIP1, IDH1, CSNK2A1, ZFP42, TRIM28, XRCC5, CDC25A, PDIA6, NCAPG2, GPT2, PLCXD1, HNRNPM, NPM1, LRPPRC, LMNB1, AHCY, ANAPC1, PRDM14, BUB1B, EML4, PHGDH, MDN1,
DPPA4, HNRNPC, G3BP1, PTPRU, FGFR1, APELA, APOA2, IGF2BP1, DHX33, ATIC, SSRP1, QSER1, CHAF1A, PRKDC, ESRP1, ADAMTS19, SFRP1, F11R, DNMT3A, PAICS, TCF7L1, SALL4, JARID2, ETV4, USP44,
NONO, PLEKHA8, ACLY, CD24, CDC6, FBN3, ILF3, XRCC6, XPO1, ARID3B, RCC2, CLDN6, HHLA1, RAD54L, SMLR1, HNRNPA1, SALL2, GINS1, TEAD4, CSE1L, LOC102724560, TRIM24, POU5F1, STK26, TERF1,
UNC93A, SLC39A14, TEAD2, SAE1, UBFD1, FZD5, KDM1A, LARP1, LIN28A, TRIM71, CNOT1, TIMELESS, FRAS1, EIF2S3, AK4, TGIF2, CYP2S1, BMS1, HNRNPA3, SEMA6A, WWC2, LRRN1, QPRT, ZMYM3, PODXL,
LIN28B, NT5DC2, TENT5B, PRMT1, SERBP1, CNMD, MYBL2, MRS2, SMO, DNMT3B, TICRR, L1TD1, HEATR1, LIG3, SPAG5, NCAPD2, FANCD2, CBS, SPINDOC, CCNG1, AASS, ZSCAN10, C13orf42, CECR2, AHSG,
MCM5, WDHD1, PPAT, MCM4, TCOF1, INCENP, HNRNPD, RCOR2, SLC16A1, ABHD12B, PFAS, TMEM97, HES3, CBX2, HSP90AB1, APOB, SLC7A3, RAB17, NANOG, KPNB1, UNG, PHC1P1, HMGB3, MYH10, GRPR,
GPC4, ACSS3, NDC1, RFWD3, LAPTM4B, SLC5A6, HNRNPA2B1, RRP1B, MCM3, SMARCC1, BUB1, LRRK1, IPO5, FGFR4, HNRNPU, SUPT16H, NLGN4X, FZD7, PAWR, JPT2, SINHCAF, TET1, SF3B3, SMARCD1, SNX5,
SEPHS1, RBPMS2, NLN, XPO5, CRIPTO, GLDC, JADE1, HSPD1, CAD, NUP205, PSAT1, TSR1, EIF4B, MTA3, HELLS, LARGE2, NR6A1, LMNB2, VRTN, ARHGEF10, UGP2, PHC1, IGF2BP3, EPHA1, SLC25A13
